# Phenelzine

Organism: Homo sapiens
Source: Harmonizome dataset HMDB Metabolites of Enzymes
Set type: metabolite
Association: protein-metabolite associations by manual literature curation
Measurement: association by literature curation

Genes (14):
- ABAT (4-aminobutyrate aminotransferase)
- AOC3 (amine oxidase copper containing 3)
- CYP2C19 (cytochrome P450 family 2 subfamily C member 19)
- CYP2C8 (cytochrome P450 family 2 subfamily C member 8)
- CYP2E1 (cytochrome P450 family 2 subfamily E member 1)
- CYP3A4 (cytochrome P450 family 3 subfamily A member 4)
- CYP3A43 (cytochrome P450 family 3 subfamily A member 43)
- CYP3A5 (cytochrome P450 family 3 subfamily A member 5)
- CYP3A7 (cytochrome P450 family 3 subfamily A member 7)
- GAD2 (glutamate decarboxylase 2)
- GPT (glutamic--pyruvic transaminase)
- GPT2 (glutamic--pyruvic transaminase 2)
- MAOA (monoamine oxidase A)
- MAOB (monoamine oxidase B)

Link: http://www.hmdb.ca/metabolites/HMDB14918
